Organism: Homo sapiens
Source: Harmonizome dataset ESCAPE Omics Signatures of Genes and Proteins for Stem Cells
Set type: PubMedID
Association: gene-PubMedID associations by PubMedID of publication reporting gene signature
Measurement: association by data aggregation

Positive association (102):
TET2 TNFSF13 IRAK3 EDN2 HORMAD1 EFHD1 HSD17B14 TRPS1 PURA FCGR2B INO80 GLIPR1 LRRC2 RIGI USP36 GTSF1L CEACAM1 DPP4 SOX1 FEZ1 EPAS1 SLC4A5 PSMA8 GBX2 AASS
GLI2 SOAT2 LGALS3 SLC5A11 SPN SIX4 NOTUM KLHL10 PITPNC1 PLEKHA4 EXOC3L1 MCF2 MYO1G SIX1 NXF3 NR0B1 ADHFE1 STYXL2 CMKLR1 SPIC FOXD3 HSF2BP CSAD CISD3 NFIB
TNFSF12 GPA33 CDYL2 WT1 CAPN3 SGK2 TTN MYO1F BBS2 SRGN RPL39L VEGFC MINDY1 PIPOX ENOX1 RLBP1 DAPP1 ASH2L CUBN MTCL3 EPOP AK7 AKR1B10 KAT2B POU4F2
STK31 FZD5 FGF19 TMEM40 TEX14 ZNF616 CALCA STAR PPM1J NTN1 CD68 MANBA INHBB CCNO PRKCA BCL11A TNFSF12-TNFSF13 BNC2 MYBL2 CATSPERZ IGSF23 CYP11A1 ZP3 SOCS2 JAM2
EIF1AX ZNF14

Negative association (242):
ACTA2, ADAM8, ADGRL2, AGPAT3, AHNAK, AMOTL1, AMOTL2, ANK2, ANK3, ANXA2, ANXA3, ANXA5, AP1M2, APP, ARFGEF3, ATRNL1, BACH1, BACH2, BAZ1A, BBX, BCL2L11, BMAL2, BMP8B, C6orf141, CA8,
CALCR, CALD1, CALML4, CARD10, CAV2, CCN1, CDCP1, CDK6, CHST11, CITED1, CLCN5, CLDN4, CLDN6, CLDN7, CLIC6, CLU, CNN1, CNN2, COBLL1, COLEC12, CPE, CRB3, CRYAB, CRYM, CSRP1,
CXCL12, CXCL16, CYFIP2, CYSLTR1, DDAH1, DNER, DOCK11, DPPA3, DSC2, DSG2, DSP, DUSP1, DUSP16, EFEMP1, EFNA5, EGFR, EIF4E3, EPB41L5, EPHA1, ETS1, F5, FARP1, FGF13, FGF5, FGF8,
FGFBP1, FHL1, FOS, FOSL2, FREM2, FRMD4B, FST, FUCA2, GABARAPL1, GADD45B, GALNT3, GALR2, GATM, GBP1, GBP2, GBP3, GCH1, GHR, GNG12, GPR137B, GRB10, GREB1, GREB1L, GRIK3, GRIP1,
GSN, GSTK1, GULP1, HDGFL3, HIPK2, HMGN3, HS6ST2, HSPB8, IFT122, IGF2, IGFBP3, IL33, IRS1, IRS2, ITGA3, ITGA8, JAKMIP2, KDF1, KLHL4, KLHL5, LAMC2, LGALS1, LGALS7, LHFPL2, LHFPL6,
LPGAT1, LPP, LRRN1, MAL, MAL2, MALAT1, MAPK4, MARK1, MARVELD2, MBNL2, MED12L, MET, MGST1, MOXD1, MYH9, MYL9, NEFL, NOX4, NRK, NT5E, NUAK1, PAM, PARVA, PATJ, PCGF5,
PDLIM2, PDLIM4, PDZRN3, PERP, PGAP4, PHF20L1, PHLDB2, PLAGL1, PLEKHG2, PLET1, PLXDC2, PPM1H, PRICKLE1, PROM1, PRSS23, PRTG, PSMB8, PTGS2, PTPN14, PXDN, PYGL, RABGAP1L, RASSF8, RBMS1, RBP1,
RERG, RGS17, RNF128, RNF157, RNF217, RPL13, S100A11, S100A4, S100A6, SBSN, SEMA3C, SEPTIN4, SERPINB9, SERPINH1, SERTAD4, SETD7, SFMBT2, SFN, SLC16A2, SLC25A24, SLC2A3, SLC30A2, SLC35F1, SLC39A8, SLC40A1,
SLC5A3, SLC5A5, SMARCA2, SOAT1, SOX11, SP5, SPIRE1, ST14, ST6GAL2, ST8SIA1, STARD8, STMN4, STXBP6, SYNPO2L, TACSTD2, TAGLN, TANC2, TAX1BP3, TBX20, TBXT, TCP11X2, TENT5A, TES, TGFB2, THBS1,
TM6SF1, TMCC3, TOX3, TPBG, TPM1, TSPAN7, TUBB6, UBE2H, UNC45B, USP25, VAV3, VGLL3, WFDC2, WNT4, WNT8A, ZDHHC2, ZNF519

Gene set: mRNA_PANCT1_22327834
Study: PMID:22327834
